Prefibrocartilage Chondrocyte, knee
Homo sapiens, Human Reference Atlas ASCT+B tables

Located in: Articular Cartilage of femur
Organ: knee
References: https://doi.org/10.1136/ard-2022-223227

Gene markers (3):
COL2A1, PRG4, CTHRC1
